16203795-Table2
Homo sapiens, Harmonizome dataset GeneSigDB Published Gene Signatures

Study: PMID:16203795
Link: http://genesigdb.org/genesigdb/signaturedetail.jsp?signatureId=16203795-Table2
Set type: PubMedID
Association: gene-PubMedID associations by PubMedID of publication reporting gene signature
Measurement: association by data aggregation

Genes (14):
AP3S1, CDKN2A, EFNA5, INSIG2, KCNJ13, MLANA, MSRA, MYOM2, PECR, PTPRN2, RPP25L, SPAG8, TLL1, TRPM3
